Organism: Drosophila melanogaster
Source: FlyBase phenotype annotations (phenotypic class, or the anatomical structure affected)

Genes whose perturbation gives this phenotype (3):
- numb (numb): numb<hs.PU> PMID:8313469
- rho (rhomboid): rho<5> PMID:2110920
- ttk (tramtrack): ttk<osn> (embryonic stage) PMID:7748559

Phenotype: scolopidial dendritic cap cell
Elongate cell that is part of a scolopidium. It is located at the distal end of the scolopidial dendrite, encompassing it. A conical deposit of electron opaque material fills the cap cell at its proximal end and connects the scolopale to the endoskeleton. Hemidesmosomes and septate junctions connect the scolopale cell to the cap cell.
Identifier: FBbt:00005218
Synonyms: scolopidial attachment cell
Parent terms: is a dendritic cap cell; part of scolopidium
